Disease: lipid metabolism disorder
Species: Rattus norvegicus
Database: Rat Genome Database disease ontology annotations
Description: An inherited metabolic disorder that involves the creation and degradation of lipids.
Identifier: DOID:3146
Synonyms: fatty acid metabolism disorder; lipid metabolism disorders; lipid metabolism, inborn error; lipid metabolism, inborn errors
Parent terms: is a disease of metabolism; is a inherited metabolic disorder
Child terms with annotated genes: Barth syndrome (3); peroxisomal acyl-CoA oxidase deficiency (1); carnitine palmitoyltransferase II deficiency (3); alpha-methylacyl-CoA racemase deficiency (1); syndromic X-linked intellectual disability type 10 (1); long chain 3-hydroxyacyl-CoA dehydrogenase deficiency (3); mitochondrial short-chain enoyl-CoA hydratase 1 deficiency (1); desmosterolosis (1); medium chain acyl-CoA dehydrogenase deficiency (1); short chain acyl-CoA dehydrogenase deficiency (2); very long chain acyl-CoA dehydrogenase deficiency (2); multiple congenital anomalies-hypotonia-seizures syndrome (4); rhizomelic chondrodysplasia punctate type 4 (1); carnitine palmitoyltransferase I deficiency (2); mitochondrial trifunctional protein deficiency (2); carnitine-acylcarnitine translocase deficiency (1); MEND syndrome (1); CK syndrome (1); Refsum disease (12); familial hyperlipidemia (401); hypolipoproteinemia (14); lipoid proteinosis (1); Smith-Lemli-Opitz syndrome (4); steroid inherited metabolic disorder (52); lipomatosis (12); xanthomatosis (56); cerebrotendinous xanthomatosis (50); lipodystrophy (52); Gastrointestinal Ulceration, Recurrent, with Dysfunctional Platelets (1); Acetyl-Coa Carboxylase Deficiency (1); Hypertriglyceridemia, Transient Infantile (1); Myopathy with Abnormal Lipid Metabolism (2); Dyslipidemias (425); Apolipoprotein E, Deficiency or Defect of (5); 2,4-Dienoyl-CoA Reductase Deficiency (2); Pancreatic Lipase Deficiency (1); APOLIPOPROTEIN A-II DEFICIENCY (1); Glycosylphosphatidylinositol Deficiency (22); Cytosolic Acetoacetyl-CoA Thiolase Deficiency (1); lipid storage disease (601)
Further genes annotated only to more specific terms: 1023
Evidence codes: IEP expression pattern; ISO sequence orthology

Genes annotated directly (15):
- Abcg5 (ATP binding cassette subfamily G member 5): ISO from CTD PMID:11138003
- Apoa1 (apolipoprotein A1): ISO from CTD PMID:6816881
- Cpt1a (carnitine palmitoyltransferase 1A): ISO PMID:9691089
- Cpt2 (carnitine palmitoyltransferase 2): ISO PMID:1528846
- Cyp7b1 (cytochrome P450 family 7 subfamily B member 1): ISO from CTD PMID:18252231
- Decr1 (2,4-dienoyl-CoA reductase 1): ISO from CTD PMID:2332510
- Dhcr24 (24-dehydrocholesterol reductase): ISO PMID:11519011
- Hadhb (hydroxyacyl-CoA dehydrogenase trifunctional multienzyme complex subunit beta): ISO from CTD PMID:17116638
- Lep (leptin): IEP PMID:30550969
- Lipc (lipase C, hepatic type): ISO from CTD PMID:15292318
- Mvk (mevalonate kinase): ISO PMID:1377680
- Npy5r (neuropeptide Y receptor Y5): susceptibility, ISO PMID:17426313
- Ppara (peroxisome proliferator activated receptor alpha): ISO PMID:10828087
- Prkag3 (protein kinase AMP-activated non-catalytic subunit gamma 3): ISO from CTD PMID:17878938
- Serac1 (serine active site containing 1): ISO from CTD PMID:22683713

Shown not to apply (1):
- Apoc2 (apolipoprotein C2)
